Gene set: xpa
Organism: Homo sapiens
Source: Harmonizome dataset GeneRIF Biological Term Annotations
Set type: biological term
Association: gene-biological term associations from literature-supported statements describing functions of genes
Measurement: association by literature curation
xeroderma pigmentosum, complementation group A. This gene encodes a zinc finger protein involved in DNA excision repair. The encoded protein is part of the NER (nucleotide excision repair) complext which is responsible for repair of UV radiation-induced photoproducts and DNA adducts induced by chemical carcinogens. Mutations in this gene are associated with xeroderma pigmentosum complementation group A. Alternatively spliced transcript variants have been found for this gene. [provided by RefSeq, Mar 2009] (NCBI Entrez Gene Database, 7507)

Genes (29):
- PCNA (proliferating cell nuclear antigen)
- DDB2 (damage specific DNA binding protein 2)
- RPA1 (replication protein A1)
- XPA (XPA, DNA damage recognition and repair factor)
- ERCC4 (ERCC excision repair 4, endonuclease catalytic subunit)
- SLC30A9 (solute carrier family 30 member 9)
- PLAU (plasminogen activator, urokinase)
- CETN2 (centrin 2)
- ERCC1 (ERCC excision repair 1, endonuclease non-catalytic subunit)
- XRCC1 (X-ray repair cross complementing 1)
- MPO (myeloperoxidase)
- HERC2 (HECT and RLD domain containing E3 ubiquitin protein ligase 2)
- SIRT1 (sirtuin 1)
- ERCC2 (ERCC excision repair 2, TFIIH core complex helicase subunit)
- XRCC6 (X-ray repair cross complementing 6)
- PHF2 (PHD finger protein 2)
- TP53 (tumor protein p53)
- PTCH1 (patched 1)
- FANCC (FA complementation group C)
- HIF1A (hypoxia inducible factor 1 subunit alpha)
- XPC (XPC complex subunit, DNA damage recognition and repair factor)
- KPNA4 (karyopherin subunit alpha 4)
- ERCC5 (ERCC excision repair 5, endonuclease)
- LMNA (lamin A/C)
- KIN (Kin17 DNA and RNA binding protein)
- PARP1 (poly(ADP-ribose) polymerase 1)
- HMGA1 (high mobility group AT-hook 1)
- CEP164 (centrosomal protein 164)
- ATR (ATR checkpoint kinase)
